Organism: Mus musculus
Source: TFLink, small- and large-scale evidence (part 3 of 5)

Targets, continued:
Igf2bp2, Igf2r, Igfals, Igfbp1, Igfbp3, Igfbp4, Igfbp5, Igfbp7, Igflr1, Igha, Ighe, Ighmbp2, Ighv1-13, Ighv1-5, Ighv1-56, Ighv1-62-1, Ighv1-67, Ighv3-6, Ighv3-8, Ighv7-1, Ighv8-8, Ighv9-4, Igkc, Igkj1, Igkv1-88,
Igkv2-112, Igkv3-7, Igkv3-9, Igkv6-15, Igkv8-24, Igkv8-34, Igkv9-123, Iglj4, Igll1, Igsf1, Igsf10, Igsf11, Igsf3, Igsf5, Igsf6, Igsf8, Igsf9, Igsf9b, Igtp, Iigp1, Iigp1c, Ik, Ikbip, Ikbkb, Ikbke,
Ikbkg, Ikzf2, Ikzf3, Ikzf4, Ikzf5, Il10, Il10ra, Il10rb, Il11ra1, Il12a, Il12b, Il12rb1, Il12rb2, Il13ra1, Il13ra2, Il15, Il15ra, Il16, Il17a, Il17c, Il17d, Il17f, Il17ra, Il17rb, Il17rc,
Il17rd, Il17re, Il18bp, Il18r1, Il18rap, Il19, Il1f9, Il1r1, Il1r2, Il1rap, Il1rl1, Il1rl2, Il1rn, Il20ra, Il20rb, Il21, Il21r, Il22, Il22ra1, Il22ra2, Il23a, Il23r, Il24, Il25, Il27ra,
Il2ra, Il2rb, Il2rg, Il31, Il31ra, Il33, Il34, Il36b, Il36rn, Il3ra, Il4, Il4i1, Il4ra, Il6, Il6ra, Il6st, Il7, Il7r, Il9, Il9r, Ildr1, Ilf2, Ilf3, Ilk, Ilkap,
Ilrun, Immp1l, Immp2l, Immt, Imp3, Imp4, Impa1, Impa2, Impact, Impdh1, Impdh2, Ina, Inafm1, Inafm2, Inava, Inca1, Incenp, Inf2, Ing1, Ing2, Ing3, Ing4, Ing5, Inha, Inhba,
Inhbb, Inhbc, Inhbe, Inhca, Inip, Inka1, Inka2, Inmt, Ino80, Ino80b, Ino80c, Ino80d, Ino80e, Inpp1, Inpp4a, Inpp4b, Inpp5a, Inpp5b, Inpp5d, Inpp5e, Inpp5f, Inpp5j, Inpp5k, Inppl1, Insc,
Insig1, Insig2, Insl6, Insr, Insrr, Ints1, Ints10, Ints11, Ints12, Ints13, Ints14, Ints2, Ints3, Ints4, Ints5, Ints6, Ints6l, Ints7, Ints8, Ints9, Intu, Invs, Ip6k1, Ip6k2, Ipcef1,
Ipmk, Ipo11, Ipo13, Ipo4, Ipo5, Ipo7, Ipo8, Ipo9, Ipp, Ippk, Iqank1, Iqcb1, Iqcc, Iqce, Iqcf1, Iqcf3, Iqcg, Iqch, Iqck, Iqgap1, Iqgap2, Iqgap3, Iqsec1, Iqsec2, Iqub,
Irag1, Irag2, Irak1, Irak1bp1, Irak2, Irak3, Irak4, Ireb2, Irf1, Irf2, Irf2bp1, Irf2bp2, Irf2bpl, Irf3, Irf4, Irf5, Irf6, Irf7, Irf8, Irf9, Irgm1, Irgm2, Irgq, Irs1, Irs2,
Irs3, Irx1, Irx2, Irx3, Irx5, Isca1, Isca2, Iscu, Isg15, Isg20, Isg20l2, Isl2, Islr2, Isoc1, Isoc2a, Isoc2b, Ist1, Isy1, Isyna1, Itch, Itfg1, Itfg2, Itga1, Itga10, Itga2b,
Itga3, Itga4, Itga5, Itga6, Itga8, Itga9, Itgal, Itgam, Itgav, Itgax, Itgb1, Itgb1bp1, Itgb2, Itgb3, Itgb3bp, Itgb4, Itgb5, Itgb6, Itgb7, Itgb8, Itih1, Itih2, Itih3, Itih4, Itih5,
Itk, Itln1, Itm2b, Itm2c, Itpa, Itpk1, Itpka, Itpkb, Itpkc, Itpr1, Itpr2, Itpr3, Itprid1, Itprid2, Itprip, Itpripl1, Itpripl2, Itsn1, Itsn2, Ivd, Ivns1abp, Iws1, Iyd, Izumo1, Izumo1r,
Izumo3, Izumo4, Jade1, Jade2, Jade3, Jag1, Jagn1, Jak1, Jak2, Jak3, Jakmip1, Jakmip2, Jam3, Jaml, Jarid2, Jcad, Jdp2, Jkamp, Jmjd1c, Jmjd4, Jmjd6, Jmjd7, Jmjd8, Jmy, Josd1,
Josd2, Jph1, Jpt1, Jpt2, Jrk, Jrkl, Jtb, Jun, Junb, Jup, Kalrn, Kank1, Kank2, Kank3, Kank4, Kansl1, Kansl1l, Kansl2, Kansl3, Kantr, Kap, Kars1, Kat14, Kat2a, Kat2b,
Kat5, Kat6a, Kat6b, Kat7, Kat8, Katna1, Katnal1, Katnal2, Katnb1, Katnbl1, Katnip, Kazald1, Kazn, Kbtbd11, Kbtbd12, Kbtbd13, Kbtbd2, Kbtbd3, Kbtbd4, Kbtbd6, Kbtbd7, Kbtbd8, Kcmf1, Kcna3, Kcna6,
Kcna7, Kcnab1, Kcnab2, Kcnab3, Kcnb1, Kcnc1, Kcnc2, Kcnc3, Kcnd1, Kcnd2, Kcnd3, Kcne3, Kcng3, Kcnh1, Kcnh4, Kcnh5, Kcnh6, Kcnh8, Kcnip2, Kcnip3, Kcnip4, Kcnj10, Kcnj13, Kcnj14, Kcnj15,
Kcnj16, Kcnj2, Kcnj4, Kcnj8, Kcnk1, Kcnk10, Kcnk12, Kcnk13, Kcnk2, Kcnk3, Kcnk4, Kcnk5, Kcnk6, Kcnk7, Kcnmb2, Kcnmb4, Kcnn1, Kcnn2, Kcnn3, Kcnn4, Kcnq1, Kcnq3, Kcnq5, Kcnt1, Kcnu1,
Kcp, Kctd1, Kctd10, Kctd11, Kctd12, Kctd13, Kctd14, Kctd15, Kctd17, Kctd18, Kctd19, Kctd2, Kctd20, Kctd21, Kctd3, Kctd5, Kctd6, Kctd7, Kctd9, Kdelr1, Kdelr2, Kdelr3, Kdf1, Kdg4, Kdm1a,
Kdm1b, Kdm2b, Kdm3a, Kdm3b, Kdm4a, Kdm4b, Kdm4c, Kdm4d, Kdm5a, Kdm5b, Kdm5c, Kdm6a, Kdm6b, Kdm7a, Kdm8, Kdr, Kdsr, Keap1, Keg1, Kel, Khdc1a, Khdc4, Khdrbs1, Khdrbs3, Khk,
Khnyn, Khsrp, Kiaa0100, Kiaa0895, Kiaa1522, Kidins220, Kif11, Kif13a, Kif13b, Kif14, Kif15, Kif16b, Kif17, Kif18a, Kif18b, Kif1a, Kif1b, Kif1c, Kif20a, Kif20b, Kif21a, Kif21b, Kif22, Kif23, Kif24,
Kif26a, Kif26b, Kif28, Kif2a, Kif2c, Kif3a, Kif3b, Kif3c, Kif4, Kif5b, Kif5c, Kif6, Kif7, Kif9, Kifap3, Kifbp, Kifc1, Kifc2, Kifc3, Kifc5b, Kin, Kirrel1, Kirrel2, Kirrel3, Kiss1,
Kiss1r, Kit, Kitl, Kiz, Klb, Klc1, Klc2, Klc3, Klc4, Klf10, Klf11, Klf13, Klf15, Klf16, Klf17, Klf2, Klf3, Klf4, Klf5, Klf7, Klf8, Klf9, Klhdc1, Klhdc10, Klhdc2,
Klhdc3, Klhdc4, Klhdc7a, Klhdc7b, Klhdc8a, Klhdc8b, Klhdc9, Klhl10, Klhl11, Klhl12, Klhl13, Klhl14, Klhl15, Klhl17, Klhl18, Klhl2, Klhl20, Klhl21, Klhl22, Klhl23, Klhl24, Klhl25, Klhl26, Klhl28, Klhl29,
Klhl3, Klhl32, Klhl33, Klhl34, Klhl35, Klhl36, Klhl38, Klhl42, Klhl5, Klhl6, Klhl7, Klhl8, Klhl9, Klk10, Klk11, Klk13, Klk1b1, Klk1b11, Klk1b21, Klk1b26, Klk1b4, Klk6, Klk8, Klk9, Klkb1,
Klra1, Klra2, Klra5, Klrb1b, Klrb1c, Klrb1f, Klrc2, Klrc3, Klrd1, Klre1, Klrg2, Klrh1, Klrk1, Kmo, Kmt2a, Kmt2b, Kmt2d, Kmt2e, Kmt5a, Kmt5b, Kmt5c, Kng1, Kng2, Knl1, Knop1,
Knstrn, Kntc1, Kpna1, Kpna2, Kpna3, Kpna4, Kpna6, Kpna7, Kpnb1, Kptn, Krabd3, Kras, Krcc1, Kremen1, Kremen2, Kri1, Krit1, Krr1, Krt10, Krt13, Krt14, Krt16, Krt18, Krt19, Krt222,
Krt23, Krt24, Krt39, Krt4, Krt42, Krt6b, Krt7, Krt72, Krt77, Krt78, Krt8, Krt80, Krt83, Krt86, Krtap1-5, Krtap10-33, Krtap10-4, Krtap19-9b, Krtap2-22, Krtap20-2, Krtap26-1, Krtap28-10, Krtap31-1, Krtap31-2, Krtap4-24,
Krtap4-25, Krtap9-22, Krtap9-3, Krtap9-5, Krtcap2, Krtcap3, Ksr1, Kti12, Ktn1, Kxd1, Kyat1, Kyat3, Kynu, L1cam, L2hgdh, L3hypdh, L3mbtl1, L3mbtl2, L3mbtl3, Lacc1, Lactb, Lactb2, Lactbl1, Lad1, Lag3,
Lage3, Lair1, Lalba, Lama1, Lama3, Lama4, Lama5, Lamb1, Lamb2, Lamb3, Lamc1, Lamc2, Lamc3, Lamp1, Lamp2, Lamp5, Lamtor1, Lamtor2, Lamtor3, Lamtor4, Lamtor5, Lancl1, Lancl2, Lao1, Lap3,
Laptm4a, Laptm4b, Laptm5, Large1, Large2, Larp1, Larp1b, Larp4, Larp4b, Larp7, Lars1, Lars2, Las1l, Lasp1, Lat, Lat2, Lats1, Lats2, Lax1, Layn, Lbh, Lbhd1, Lbhd2, Lbp, Lbr,
Lbx2, Lca5, Lca5l, Lcat, Lce1b, Lce6a, Lck, Lclat1, Lcmt1, Lcmt2, Lcn12, Lcn2, Lcn4, Lcn6, Lcor, Lcorl, Lcp1, Lcp2, Lct, Lctl, Ldaf1, Ldah, Ldb1, Ldha, Ldhb,
Ldhd, Ldlr, Ldlrad2, Ldlrad3, Ldlrad4, Ldlrap1, Leap2, Lect2, Lef1, Lefty1, Leg1, Lekr1, Lemd2, Lemd3, Leng1, Leng8, Leng9, Leo1, Lepr, Leprot, Leprotl1, Letm1, Letm2, Letmd1, Lfng,
Lgals1, Lgals12, Lgals2, Lgals3, Lgals3bp, Lgals7, Lgals8, Lgals9, Lgalsl, Lgi1, Lgi4, Lgmn, Lgr4, Lgr5, Lgr6, Lhfpl2, Lhfpl6, Lhfpl7, Lhpp, Lhx1, Lhx2, Lhx3, Lhx4, Lhx6, Lias,
Liat1, Lif, Lifr, Lig1, Lig3, Lig4, Lilrb4a, Lilrb4b, Lima1, Limch1, Limd1, Limd2, Lime1, Limk1, Limk2, Lims1, Lims2, Lin28a, Lin37, Lin52, Lin54, Lin7b, Lin7c, Lin9, Lingo1,
Lins1, Lipa, Lipc, Lipe, Lipg, Liph, Lipk, Lipm, Lipn, Lipt1, Lipt2, Litaf, Litafd, Lix1, Lix1l, Llgl1, Llgl2, Llph, Lman1, Lman2, Lman2l, Lmbr1, Lmbr1l, Lmbrd1, Lmbrd2,
Lmcd1, Lmf1, Lmf2, Lmln, Lmna, Lmnb1, Lmnb2, Lmo1, Lmo2, Lmo3, Lmo4, Lmo7, Lmod3, Lmtk2, Lmtk3, Lnpep, Lnpk, Lnx1, Lnx2, Lonp1, Lonp2, Lonrf1, Lonrf3, Lox, Loxl1,
Loxl3, Loxl4, Lpar1, Lpar2, Lpar4, Lpar5, Lpar6, Lpcat1, Lpcat2, Lpcat3, Lpcat4, Lpgat1, Lpin1, Lpin2, Lpin3, Lpl, Lpo, Lpp, Lpxn, Lrat, Lratd1, Lratd2, Lrba, Lrch1, Lrch3,
Lrch4, Lrfn1, Lrfn2, Lrfn4, Lrg1, Lrguk, Lrif1, Lrig1, Lrig2, Lrig3, Lrmda, Lrp1, Lrp10, Lrp11, Lrp12, Lrp2bp, Lrp3, Lrp4, Lrp5, Lrp6, Lrp8, Lrpap1, Lrpprc, Lrr1, Lrrc1,
Lrrc10, Lrrc10b, Lrrc14, Lrrc14b, Lrrc15, Lrrc17, Lrrc18, Lrrc2, Lrrc20, Lrrc23, Lrrc24, Lrrc25, Lrrc26, Lrrc27, Lrrc28, Lrrc30, Lrrc31, Lrrc34, Lrrc36, Lrrc3c, Lrrc40, Lrrc41, Lrrc42, Lrrc45, Lrrc46,
Lrrc47, Lrrc49, Lrrc51, Lrrc56, Lrrc57, Lrrc58, Lrrc59, Lrrc61, Lrrc63, Lrrc66, Lrrc71, Lrrc73, Lrrc74b, Lrrc75a, Lrrc75b, Lrrc78, Lrrc8a, Lrrc8b, Lrrc8c, Lrrc8d, Lrrcc1, Lrrd1, Lrrfip1, Lrrfip2, Lrriq1,
Lrriq3, Lrriq4, Lrrk1, Lrrk2, Lrrn1, Lrrn3, Lrrn4cl, Lrrtm2, Lrsam1, Lrtm1, Lrtm2, Lrwd1, Lsg1, Lsm1, Lsm10, Lsm11, Lsm12, Lsm14a, Lsm14b, Lsm2, Lsm3, Lsm4, Lsm5, Lsm6, Lsm7,
Lsm8, Lsmem1, Lsp1, Lsr, Lss, Lst1, Lta, Lta4h, Ltb, Ltb4r1, Ltbp1, Ltbp2, Ltbp4, Ltbr, Ltc4s, Ltf, Ltn1, LTO1, Ltv1, Luc7l, Luc7l2, Luc7l3, Lurap1, Lurap1l, Luzp1,
Lxn, Ly6e, Ly6g, Ly6g2, Ly6g5b, Ly6g6c, Ly6g6d, Ly6g6e, Ly6h, Ly6k, Ly75, Ly9, Ly96, Lyar, Lyl1, Lyn, Lynx1, Lypd3, Lypd6, Lypd8, Lypd8l, Lypla1, Lypla2, Lyplal1, Lyrm1,
Lyrm2, Lyrm4, Lyrm7, Lyrm9, Lyset, Lysmd1, Lysmd2, Lysmd3, Lysmd4, Lyst, Lyz2, Lyzl1, Lyzl4, Lyzl6, Lzic, Lztfl1, Lztr1, Lzts1, Lzts2, Lzts3, M1ap, M6pr, Mab21l3, Macf1, Macir,
Maco1, Macrod1, Macrod2, Macroh2a1, Mad1l1, Mad2l1, Mad2l1bp, Mad2l2, Madcam1, Madd, Maea, Maf, Maf1, Mafa, Mafb, Maff, Mafg, Mafk, Mag, Magea14, Magea8, Magea9, Mageb3, Maged1, Maged2,
Magee1, Mageh1, Magi1, Magi2, Magi3, Magix, Magoh, Magohb, Magt1, Maip1, Majin, Mak, Mak16, Mal2, Mall, Malsu1, Malt1, Mamdc4, Maml1, Maml2, Maml3, Mamld1, Mamstr, Man1a, Man1a2,
Man1b1, Man1c1, Man2a1, Man2a2, Man2b1, Man2b2, Man2c1, Manba, Manbal, Manea, Manf, Mansc1, Maoa, Maob, Map1a, Map1b, Map1lc3a, Map1lc3b, Map1s, Map2, Map2k1, Map2k2, Map2k3, Map2k4, Map2k5,
Map2k6, Map2k7, Map3k1, Map3k10, Map3k11, Map3k12, Map3k14, Map3k15, Map3k2, Map3k20, Map3k21, Map3k3, Map3k4, Map3k5, Map3k6, Map3k7, Map3k7cl, Map3k8, Map3k9, Map4, Map4k1, Map4k2, Map4k3, Map4k4, Map4k5,
Map6, Map7, Map7d1, Map9, Mapda, Mapk1, Mapk11, Mapk12, Mapk13, Mapk14, Mapk15, Mapk1ip1, Mapk1ip1l, Mapk3, Mapk4, Mapk6, Mapk7, Mapk8, Mapk8ip1, Mapk8ip2, Mapk8ip3, Mapk9, Mapkap1, Mapkapk2, Mapkapk3,
Mapkapk5, Mapkbp1, Mapre1, Mapre2, Mapre3, Mapt, Marchf2, Marchf3, Marchf5, Marchf6, Marchf7, Marchf8, Marchf9, Marcks, Marcksl1, Marco, Marf1, Mark2, Mark3, Mark4, Mars1, Mars2, Marveld1, Marveld2, Marveld3,
Mas1, Maskbp3, Masp2, Mast1, Mast2, Mast3, Mast4, Mastl, Mat1a, Mat2a, Mat2b, Matcap1, Matk, Matn1, Matn2, Matn3, Matr3, Mau2, Mavs, Max, Mb, Mb21d2, Mbd2, Mbd3, Mbd4,
Mbd5, Mbd6, Mbip, Mbl1, Mblac1, Mblac2, Mbnl1, Mbnl2, Mbnl3, Mboat1, Mboat2, Mboat7, Mbp, Mbtd1, Mbtps1, Mbtps2, Mc1r, Mc2r, Mc3r, Mc4r, Mc5r, Mcam, Mcat, Mcc, Mccc1,
Mccc2, Mcee, Mcf2l, Mcfd2, Mcidas, Mcl1, Mcm10, Mcm2, Mcm3, Mcm3ap, Mcm4, Mcm6, Mcm7, Mcm8, Mcm9, Mcmbp, Mcoln1, Mcoln3, Mcph1, Mcrip1, Mcrip2, Mcrs1, Mctp1, Mctp2, Mcts1,
Mcts2, Mcu, Mcub, Mcur1, Mdc1, Mdfi, Mdfic, Mdga1, Mdga2, Mdh1, Mdh1b, Mdh2, Mdk, Mdm2, Mdm4, Mdn1, Mdp1, Me1, Me2, Me3, Mea1, Meaf6, Meak7, Mecom, Mecp2,
Mecr, Med1, Med10, Med11, Med12, Med13, Med13l, Med14, Med15, Med16, Med17, Med18, Med19, Med20, Med21, Med22, Med24, Med25, Med26, Med27, Med28, Med29, Med30, Med31, Med4,
Med6, Med7, Med8, Med9, Medag, Mef2a, Mef2b, Mef2c, Mef2d, Megf10, Megf11, Megf6, Megf8, Megf9, Mei4, Meig1, Meiob, Meiosin, Meis1, Meis2, Meis3, Melk, Meltf, Memo1, Men1,
Mep1a, Mepce, Mertk, Mesd, Met, Metap1, Metap1d, Metap2, Metrn, Metrnl, Mettl1, Mettl13, Mettl14, Mettl15, Mettl16, Mettl17, Mettl18, Mettl2, Mettl21a, Mettl21c, Mettl22, Mettl23, Mettl24, Mettl25, Mettl25b,
Mettl26, Mettl27, Mettl28, Mettl3, Mettl4, Mettl5, Mettl6, Mettl8, Mettl9, Mex3a, Mex3b, Mex3c, Mex3d, Mfap1a, Mfap1b, Mfap3, Mfap3l, Mfap5, Mff, Mfge8, Mfhas1, Mfn1, Mfn2, Mfng, Mfsd1,
Mfsd11, Mfsd12, Mfsd2a, Mfsd2b, Mfsd6, Mfsd6l, Mfsd8, Mga, Mgam, Mgarp, Mgat1, Mgat2, Mgat4a, Mgat4b, Mgat4d, Mgat4e, Mgat4f, Mgat5, Mgat5b, Mgll, Mgme1, Mgmt, Mgp, Mgrn1, Mgst1,
Mgst2, Mgst3, Mia, Mia2, Mia3, Mib1, Mib2, Mical1, Mical2, Mical3, Micall1, Micall2, Micos10, Micos13, Micu1, Micu2, Micu3, Mid1, Mid1ip1, Mid2, Mideas, Midn, Mief1, Mief2, Mien1,
Mier1, Mier2, Mier3, Mif, Mif4gd, Miga1, Miga2, Miip, Milr1, Mims1, Mims2, Mindy1, Mindy2, Mindy3, Mindy4, Mink1, Minpp1, Mios, Mipep, Mipol1, Mis12, Mis18a, Mis18bp1, Misfa, Misp,
Misp3, Mitd1, Mitf, Mix23, Mki67, Mkks, Mkln1, Mknk1, Mknk2, Mkrn1, Mkrn2, Mkrn3, Mks1, Mkx, Mlana, Mlec, Mlf1, Mlf2, Mlh1, Mlh3, Mlip, Mlkl, Mllt1, Mllt10, Mllt11,
Mllt3, Mllt6, Mlph, Mlst8, Mlx, Mlxip, Mlxipl, Mlycd, Mmaa, Mmab, Mmachc, Mmadhc, Mmd, Mme, Mmel1, Mmgt1, Mmgt2, Mmp10, Mmp11, Mmp12, Mmp13, Mmp14, Mmp15, Mmp17, Mmp19,
Mmp2, Mmp23, Mmp24, Mmp25, Mmp28, Mmp7, Mmp9, Mmrn1, Mms19, Mms22l, Mmut, Mn1, Mnat1, Mnd1, Mndal, Mnmip1, Mns1, Mnt, Moap1, Mob1a, Mob1b, Mob2, Mob3a, Mob3b, Mob3c,
Mob4, Mocos, Mocs1, Mocs2, Mocs3, Mogat1, Mogs, Mok, Mon1a, Mon1b, Mon2, Morc2a, Morc3, Morc4, Morf4l1, Morf4l2, Morn1, Morn2, Morn3, Morn4, Morn5, Mosmo, Mospd1, Mospd2, Mospd3,
Mov10, Mov10l1, Moxd1, Moxd2, Mpc1, Mpc2, Mpdu1, Mpdz, Mpg, Mphosph10, Mphosph6, Mphosph8, Mphosph9, Mpi, Mpl, Mplkip, Mpnd, Mpo, Mpp1, Mpp2, Mpp3, Mpp4, Mpp7, Mppe1, Mpped1,
Mpped2, Mprip, Mpst, Mpv17, Mpv17l, Mpv17l2, Mpz, Mpzl1, Mpzl2, Mpzl3, Mr1, Mrap, Mras, Mrc1, Mre11a, Mrfap1, Mrgbp, Mrgpre, Mrgprf, Mrgprh, Mri1, Mrln, Mrm1, Mrm2, Mrm3,
Mrnip, Mro, Mroh1, Mroh2a, Mroh3, Mroh5, Mroh6, Mroh7, Mroh8, Mrpl1, Mrpl10, Mrpl11, Mrpl12, Mrpl13, Mrpl14, Mrpl15, Mrpl16, Mrpl17, Mrpl18, Mrpl19, Mrpl2, Mrpl20, Mrpl21, Mrpl22, Mrpl23,
Mrpl24, Mrpl27, Mrpl28, Mrpl3, Mrpl30, Mrpl32, Mrpl33, Mrpl34, Mrpl35, Mrpl36, Mrpl37, Mrpl38, Mrpl39, Mrpl4, Mrpl40, Mrpl41, Mrpl42, Mrpl43, Mrpl44, Mrpl45, Mrpl46, Mrpl47, Mrpl48, Mrpl49, Mrpl50,
Mrpl51, Mrpl52, Mrpl53, Mrpl54, Mrpl55, Mrpl57, Mrpl58, Mrpl9, Mrps10, Mrps11, Mrps12, Mrps14, Mrps15, Mrps16, Mrps17, Mrps18a, Mrps18b, Mrps18c, Mrps2, Mrps21, Mrps22, Mrps23, Mrps24, Mrps25, Mrps26,
Mrps27, Mrps28, Mrps30, Mrps31, Mrps33, Mrps34, Mrps35, Mrps5, Mrps6, Mrps7, Mrps9, Mrrf, Mrs2, Mrtfa, Mrtfb, Mrto4, Ms4a1, Ms4a15, Ms4a19, Ms4a20, Ms4a4a, Ms4a4b, Ms4a4c, Ms4a6b, Ms4a6c,
Ms4a6d, Ms4a7, Msantd1, Msantd2, Msc, Msh2, Msh3, Msh4, Msh5, Msh6, Msi2, Msl1, Msl2, Msl3, Msl3l2, Msmo1, Msn, Msra, Msrb1, Msrb2, Msrb3, Mst1, Mst1r, Msto1, Msx3,
Mt-Cyb, Mt1, Mt2, Mt3, Mta1, Mta2, Mta3, Mtap, Mtarc1, Mtarc2, Mtbp, Mtch1, Mtch2, Mtcl1, Mtcl2, Mtco1, Mtco2, Mtcp1, Mtdh, Mterf2, Mterf3, Mterf4, Mtf1, Mtf2, Mtfmt,
Mtfp1, Mtfr1, Mtfr1l, Mtfr2, Mtg1, Mtg2, Mthfd1, Mthfd1l, Mthfd2, Mthfd2l, Mthfr, Mthfs, Mthfsd, Mthfsl, Mtif2, Mtif3, Mtln, Mtm1, Mtmr1, Mtmr10, Mtmr11, Mtmr12, Mtmr14, Mtmr2, Mtmr3,
Mtmr4, Mtmr6, Mtmr7, Mtmr9, Mtnap1, Mtnd1, Mtnd2, Mtnd3, Mtnd4, Mtnd4l, Mtnd5, Mtnd6, Mtnr1a, Mto1, Mtor, Mtpap, Mtpn, Mtr, Mtres1, Mtrex, Mtrf1, Mtrf1l, Mtrnr2l7, Mtrr, Mtss1,
Mtss2, Mttp, Mturn, Mtus1, Mtus2, Mtx1, Mtx2, Mtx3, Muc1, Muc13, Muc15, Muc17, Muc20, Muc21, Muc4, Mucl2, Mug1, Mul1, Mup21, Mup4, Mup5, Mup6, Mus81, Mustn1, Mutyh,
Mvb12a, Mvb12b, Mvd, Mvk, Mvp, Mx1, Mx2, Mxd1, Mxd3, Mxd4, Mxi1, Mxra7, Mxra8, Myadm, Myb, Mybbp1a, Mybl2, Mybpc1, Mybpc2, Myc, Mycbp, Mycbp2, Mycbpap, Mycl, Mycn,
Mycs, Myct1, Myd88, Mydgf, Myef2, Myg1, Myh10, Myh11, Myh13, Myh14, Myh2, Myh3, Myh6, Myh7b, Myh9, Myl12a, Myl12b, Myl4, Myl6, Myl6b, Mylip, Mylk, Mylk2, Mylk3, Mylpf,
Mynn, Myo10, Myo15b, Myo18a, Myo18b, Myo19, Myo1b, Myo1c, Myo1d, Myo1e, Myo1f, Myo1g, Myo1h, Myo3b, Myo5a, Myo5b, Myo5c, Myo6, Myo7a, Myo9a, Myo9b, Myocd, Myocos, Myof, Myom2,
Myom3, Myorg, Myoz2, Mypop, Myrf, Myrip, Mysm1, Myt1, Myzap, Mzf1, Mzt1, Mzt2, N4bp1, N4bp2, N4bp2l1, N4bp2l2, N4bp3, Naa10, Naa12, Naa15, Naa16, Naa20, Naa25, Naa30, Naa35,
Naa38, Naa40, Naa50, Naa60, Naa80, Naaa, Nab1, Nab2, Nabp1, Nabp2, Naca, Nacc1, Nacc2, Nadk, Nadk2, Nadsyn1, Nae1, Naf1, Naga, Nagk, Naglu, Nagpa, Nags, Naif1, Naip2,
Naip5, Naip6, Nampt, Nanos1, Nanos3, Nanp, Nans, Nap1l1, Nap1l3, Nap1l4, Napa, Napb, Napepld, Napg, Naprt, Napsa, Narf, Nars1, Nars2, Nasp, Nat1, Nat10, Nat2, Nat8, Nat8f1,
Nat8f4, Nat8f7, Nat9, Natd1, Nav1, Nav2, Nav3, Naxd, Naxe, Nbas, Nbdy, Nbea, Nbeal1, Nbeal2, Nbl1, Nbn, Nbr1, Ncald, Ncam1, Ncapd2, Ncapg, Ncapg2, Ncaph, Ncaph2, Ncbp1,
Ncbp2, Ncbp2as2, Ncbp3, Ncdn, Nceh1, Ncf1, Ncf2, Ncf4, Nck1, Nck2, Nckap1, Nckap1l, Nckap5, Nckap5l, Nckipsd, Ncln, Ncmap, Ncoa1, Ncoa2, Ncoa4, Ncoa5, Ncoa6, Ncoa7, Ncor2, Ncs1,
Ncstn, Ndc1, Ndc80, Nde1, Ndel1, Ndfip1, Ndfip2, Ndnf, Ndor1, Ndp, Ndrg1, Ndrg2, Ndrg3, Ndrg4, Ndst3, Ndst4, Ndufa1, Ndufa10, Ndufa11, Ndufa12, Ndufa13, Ndufa2, Ndufa3, Ndufa5, Ndufa6,
Ndufa7, Ndufa8, Ndufa9, Ndufab1, Ndufaf1, Ndufaf2, Ndufaf3, Ndufaf4, Ndufaf5, Ndufaf6, Ndufaf7, Ndufaf8, Ndufb10, Ndufb11, Ndufb2, Ndufb3, Ndufb4, Ndufb5, Ndufb6, Ndufb7, Ndufb8, Ndufb9, Ndufc1, Ndufc2, Ndufs1,
Ndufs2, Ndufs3, Ndufs4, Ndufs5, Ndufs6, Ndufs7, Ndufs8, Ndufv1, Ndufv2, Ndufv3, Neb, Nebl, Necab1, Necab2, Necab3, Necap1, Necap2, Nectin1, Nectin2, Nectin3, Nectin4, Nedd1, Nedd4, Nedd4l, Nedd8,
Nedd9, Neil1, Neil2, Neil3, Nek1, Nek10, Nek11, Nek2, Nek3, Nek4, Nek5, Nek6, Nek7, Nek8, Nek9, Nelfa, Nelfb, Nelfcd, Nelfe, Nell2, Nemf, Nemp1, Nemp2, Nenf, Nes,
Net1, Neto2, Neu1, Neu2, Neu3, Neurl1a, Neurl1b, Neurl2, Neurl3, Neurl4, Nexn, Nf1, Nf2, Nfam1, Nfasc, Nfat5, Nfatc2, Nfatc2ip, Nfatc3, Nfe2l1, Nfe2l2, Nfe2l3, Nfia, Nfib, Nfic,
Nfil3, Nfix, Nfkb1, Nfkb2, Nfkbia, Nfkbib, Nfkbid, Nfkbie, Nfkbil1, Nfkbiz, Nfrkb, Nfs1, Nfu1, Nfx1, Nfxl1, Nfya, Nfyb, Nfyc, Ngdn, Ngef, Ngly1, Ngrn, Nhej1, Nherf1, Nherf2,
Nhlh1, Nhlrc1, Nhlrc2, Nhlrc3, Nhp2, Nhsl1, Nhsl2, Niban1, Niban2, Niban3, Nicn1, Nicol1, Nid2, Nif3l1, Nifk, Nim1k, Nin, Ninj1, Ninj2, Ninl, Nip7, Nipa1, Nipa2, Nipal1, Nipal2,
Nipal3, Nipbl, Nipsnap1, Nipsnap2, Nipsnap3a, Nipsnap3b, Nisch, Nit1, Nit2, Nkain1, Nkain3, Nkap, Nkapd1, Nkapl, Nkd1, Nkd2, Nkg7, Nkiras1, Nkiras2, Nkpd1, Nkrf, Nktr, Nkx2-2, Nkx2-3, Nkx2-5,
Nkx3-1, Nkx3-2, Nle1, Nlgn2, Nlgn3, Nlk, Nln, Nlrc3, Nlrc4, Nlrc5, Nlrp10, Nlrp1a, Nlrp1b, Nlrp3, Nlrp9b, Nlrx1, Nmb, Nmbr, Nmd3, Nme1, Nme2, Nme4, Nme5, Nme6, Nme7,
Nme8, Nme9, Nmi, Nmnat1, Nmnat2, Nmnat3, Nmral1, Nmrk1, Nms, Nmt1, Nmt2, Nnat, Nnmt, Nnt, Noa1, Noazfp, Nob1, Noc2l, Noc3l, Noc4l, Noct, Nod1, Nod2, Nol10, Nol11,
Nol12, Nol3, Nol4, Nol4l, Nol6, Nol7, Nol8, Nol9, Nolc1, Nom1, Nomo1, Nono, Nop10, Nop14, Nop16, Nop2, Nop53, Nop56, Nop58, Nop9, Nopchap1, Nos1ap, Nos2, Nosip, Nostrin,
Notch1, Notch3, Notch4, Notum, Nova2, Noxo1, Npas2, Npat, Npb, Npc1, Npc2, Npcd, Npdc1, Npepl1, Npepps, Npff, Npffr2, Nphp1, Nphp3, Nphp4, Nphs1, Npl, Nploc4, Npm1, Npm3,
Nppc, Npr1, Npr2, Npr3, Nprl2, Nprl3, Nptn, Nptxr, Npy1r, Npy2r, Npy4r, Nqo1, Nqo2, Nr0b2, Nr1d1, Nr1d2, Nr1h2, Nr1h3, Nr1h4, Nr1i2, Nr1i3, Nr2c1, Nr2c2, Nr2c2ap, Nr2e3,
Nr2f1, Nr2f2, Nr2f6, Nr3c1, Nr3c2, Nr4a1, Nr4a2, Nr4a3, Nr5a2, Nr6a1, Nradd, Nrap, Nrarp, Nras, Nrbf2, Nrbp1, Nrbp2, Nrdc, Nrde2, Nrep, Nrf1, Nrg4, Nrgn, Nrip1, Nrip3,
Nrk, Nrm, Nrn1, Nrn1l, Nrp1, Nrp2, Nrros, Nrsn1, Nrtn, Nrxn1, Nrxn2, Nrxn3, Nsa2, Nsd2, Nsd3, Nsdhl, Nsf, Nsfl1c, Nsg2, Nsl1, Nsmaf, Nsmce1, Nsmce2, Nsmce3, Nsmce4a,
Nsmf, Nsrp1, Nsun2, Nsun3, Nsun4, Nsun5, Nsun6, Nt5c, Nt5c1a, Nt5c2, Nt5c3, Nt5c3b, Nt5dc1, Nt5dc3, Nt5e, Nt5el, Nt5m, Ntan1, Ntaq1, Ntf5, Nthl1, Ntm, Ntmt1, Ntn1, Ntn3,
Ntn4, Ntn5, Ntng1, Ntng2, Ntpcr, Ntrk1, Ntrk2, Ntrk3, Nts, Ntsr1, Ntsr2, Nuak1, Nuak2, Nub1, Nubp1, Nubp2, Nubpl, Nucb1, Nucb2, Nucks1, Nucleolin, Nudc, Nudcd1, Nudcd2, Nudcd3,
Nudt1, Nudt12, Nudt13, Nudt14, Nudt16, Nudt16l1, Nudt17, Nudt18, Nudt19, Nudt2, Nudt21, Nudt22, Nudt3, Nudt4, Nudt5, Nudt6, Nudt7, Nudt8, Nudt9, Nuf2, Nufip1, Nufip2, Nuggc, Numa1, Numb,
Numbl, Nup107, Nup133, Nup153, Nup155, Nup160, Nup188, Nup205, Nup210, Nup210l, Nup214, Nup35, Nup37, Nup42, Nup43, Nup50, Nup54, Nup58, Nup62cl, Nup85, Nup88, Nup93, Nupr1, Nupr2, Nus1,
Nusap1, Nutf2, Nutm1, Nvl, Nwd1, Nxf1, Nxf3, Nxf7, Nxn, Nxnl1, Nxpe2, Nxpe3, Nxph3, Nxt1, Nxt2, Nyap1, Nynrin, Oacyl, Oaf, Oard1, Oas1a, Oas1b, Oas1c, Oas1f, Oas1g,
Oas1h, Oas2, Oas3, Oasl1, Oasl2, Oat, Oaz1, Oaz2, Obi1, Obsl1, Ocel1, Ociad1, Ociad2, Ocln, Ocm, Ocrl, Ocstamp, Odad1, Odad3, Odad4, Odaph, Odc1, Odf2, Odf2l, Odf4,
Odr4, Ofcc1, Ofd1, Oga, Ogdh, Ogdhl, Ogfod1, Ogfod2, Ogfod3, Ogfr, Ogfrl1, Ogg1, Ogn, Ogt, Oip5, Oit3, Ola1, Olah, Olfm1, Olfm2, Olfm4, Olfm5, Olfml1, Olfml2a, Olfml2b,
Olfml3, Olfr403, Olig3, Olr1, Oma1, Omd, Omg, Omp, Onecut1, Oosp2, Opa1, Opa3, Ophn1, Oplah, Opn1mw, Opn1sw, Opn3, Opn5, Optc, Optn, Or10a2, Or10aa1, Or10ad1b, Or10ak9, Or10al2,
Or10d5j, Or10g1, Or10g1b, Or10g6, Or10j2, Or10p22, Or10q3, Or10v1, Or11i1, Or11m3, Or12d16-ps1, Or12e1, Or12j2, Or12j3, Or13a18, Or13a19, Or13a22, Or13ae2, Or13c3, Or13c7d, Or14a257, Or14c40, Or1ad6, Or1e16, Or1e1f,
Or1e34, Or1f12, Or1i2, Or1j17, Or1l4b, Or1o11, Or2a14, Or2a54, Or2ag2b, Or2at1, Or2av9, Or2d3, Or2d4, Or2f1, Or2j6, Or2o1, Or2t47, Or2w1b, Or2w25, Or2y1, Or2y1f, Or4a69, Or4a70, Or4b1d, Or4c110,
Or4c111, Or4c114, Or4c117, Or4c121, Or4c15b, Or4d1, Or4d10, Or4d2b, Or4f53, Or4k15b, Or4k47, Or51f2, Or51p1, Or51r1, Or52a5b, Or52ac1, Or52b1, Or52b3, Or52d13, Or52e18, Or52e5, Or52h1, Or52h2, Or52n1, Or52n4,
Or52s1b, Or52z1, Or55b3, Or56b34, Or5ac20, Or5ac24, Or5ac25, Or5af1, Or5ak25, Or5aq1, Or5b108, Or5bh3, Or5bw2, Or5d18, Or5k17, Or5k8, Or5l13, Or5m5, Or5m8, Or5p51, Or5p57, Or5p72, Or5w14, Or6ae1, Or6b13,
Or6e1, Or6f1, Or6k6, Or6p1, Or7c19, Or7c70, Or7e168, Or7e176, Or7g26, Or7g33, Or7g35, Or8b12i, Or8b52, Or8d6, Or8g21, Or8g36, Or8h7, Or8k3b, Or8u9, Or9g8, Or9m1b, Or9s14, Or9s23, Orai1, Orai2,
Orai3, Orc1, Orc2, Orc3, Orc4, Orc5, Orc6, Orm1, Orm2, Orm3, Ormdl1, Ormdl2, Ormdl3, Os9, Osbp, Osbp2, Osbpl10, Osbpl11, Osbpl1a, Osbpl2, Osbpl3, Osbpl5, Osbpl6, Osbpl7, Osbpl8,
Osbpl9, Oscar, Oscp1, Oser1, Osgep, Osgepl1, Osgin1, Osgin2, Osm, Osmr, Osr2, Ost4, Ostc, Ostf1, Ostm1, Otoa, Otogl, Otop1, Otop2, Otos, Otp, Otub1, Otub2, Otud1, Otud3,
Otud4, Otud5, Otud6b, Otud7b, Otulin, Otulinl, Otx1, Ovca2, Ovgp1, Ovol1, Ovol2, Ovol3, Oxa1l, Oxct1, Oxld1, Oxnad1, Oxr1, Oxsm, Oxsr1, Oxtr, P2rx1, P2rx2, P2rx3, P2rx4, P2rx5,
P2rx6, P2rx7, P2ry1, P2ry10, P2ry10b, P2ry12, P2ry13, P2ry14, P2ry2, P2ry6, P3h1, P3h2, P3h3, P3h4, P4ha1, P4ha2, P4ha3, P4hb, P4htm, Pa2g4, Pabir1, Pabir2, Pabpc1, Pabpc1l, Pabpc4,
Pabpc4l, Pabpn1, Pacc1, Pacrg, Pacrgl, Pacs1, Pacs2, Pacsin1, Pacsin2, Pacsin3, Padi2, Padi3, Padi4, Paf1, Pafah1b1, Pafah1b2, Pafah1b3, Pafah2, Pag1, Pagr1a, Pagr1b, Pah, Paics, Paip1, Paip2,
Paip2b, Pak1, Pak1ip1, Pak2, Pak4, Pak6, Pakap, Palb2, Pald1, Palld, Palm, Palmd, Pals1, Pals2, Pam, Pam16, Pan2, Pan3, Pank1, Pank2, Pank3, Pank4, Panx1, Panx2, Panx3,
Paox, Papln, Papola, Papolb, Papolg, Pappa2, Papss1, Papss2, Paqr3, Paqr4, Paqr5, Paqr6, Paqr7, Paqr8, Pard3, Pard3b, Pard6a, Pard6b, Pard6g, Parg, Park7, Parl, Parm1, Parn, Parp10,
Parp11, Parp12, Parp14, Parp16, Parp2, Parp3, Parp4, Parp6, Parp8, Parp9, Parpbp, Pars2, Parva, Parvb, Parvg, Pask, Pate1, Pate10, Pate2, Pate5, Pate6, Patj, Patl1, Patz1, Pawr,
Pax2, Pax5, Pax6, Pax9, Paxbp1, Paxip1, Paxx, Pbdc1, Pbk, Pbld1, Pbld2, Pbrm1, Pbx1, Pbx2, Pbx3, Pbx4, Pbxip1, Pcbd1, Pcbd2, Pcbp1, Pcbp2, Pcbp3, Pcbp4, Pcca, Pccb,
Pcdh1, Pcdh10, Pcdh11x, Pcdh12, Pcdh15, Pcdh17, Pcdh18, Pcdh7, Pcdh8, Pcdha8, Pcdhb12, Pcdhb14, Pcdhb20, Pcdhb7, Pcdhb9, Pcdhga11, Pcdhga12, Pcdhga5, Pcdhga8, Pcdhgb5, Pcdhgb6, Pcdhgb7, Pcdhgc3, Pcdhgc4, Pcdhgc5,
Pced1a, Pced1b, Pcf11, Pcgf1, Pcgf2, Pcgf3, Pcgf5, Pcgf6, Pcid2, Pcif1, Pck1, Pck2, Pclaf, Pclo, Pcm1, Pcmt1, Pcmtd1, Pcmtd2, Pcna, Pcnp, Pcnt, Pcnx1, Pcnx2, Pcnx3, Pcnx4

Transcription factor: Stat5a (signal transducer and activator of transcription 5A)
